Organism: Homo sapiens
Source: Probes & Drugs

Targets (8):
- DNAB: biochemical pActivity 5.8
- HTT (huntingtin): biochemical pActivity 5.65
- LMNA (lamin A/C): biochemical pActivity 4.45
- NPSR1 (neuropeptide S receptor 1): biochemical pActivity 4.9
- PAX8 (paired box 8): cellular pActivity 5.61
- RAD51 (RAD51 recombinase): biochemical pActivity 6.49
- RORC (RAR related orphan receptor C): biochemical pActivity 4.7
- TGR: biochemical pActivity 5.0

Compound: ML162 Analog
